Relations of Homo sapiens HOXA1 in curated interaction databases, through Pathway Commons

HOXA1 interacts with ACOT7 (IntAct/BioGRID) [PMID 21653829]; ADAM12 (IntAct/BioGRID) [PMID 21653829, 32296183]; ADAMTSL2 (IntAct/BioGRID) [PMID 21653829]; ADAMTSL4 (IntAct/BioGRID) [PMID 25416956, 32296183]; AGAP3 (IntAct/BioGRID) [PMID 21653829]; AGRN (IntAct/BioGRID) [PMID 21653829]; AGXT (IntAct/BioGRID) [PMID 32296183]; ALG13 (IntAct/BioGRID) [PMID 25416956]; ALPP (IntAct/BioGRID) [PMID 32296183]; AMMECR1 (IntAct/BioGRID) [PMID 32296183]; AMOT (BioGRID) [PMID 32296183]; ANKS1A (BioGRID) [PMID 32296183]; ARID5A (IntAct/BioGRID) [PMID 32296183]; ARMC7 (IntAct/BioGRID) [PMID 32296183]; ATF2 (BIND) [PMID 15546613]; ATG9B (IntAct/BioGRID) [PMID 32296183]; ATP23 (IntAct/BioGRID) [PMID 32296183]; ATXN2L (IntAct/BioGRID) [PMID 21653829]; BAG4 (IntAct/BioGRID) [PMID 32296183]; BAHD1 (IntAct/BioGRID) [PMID 32296183]; BATF2 (IntAct/BioGRID) [PMID 32296183]; BEND5 (IntAct/BioGRID) [PMID 21653829]; BLCAP (IntAct/BioGRID) [PMID 32296183]; BLZF1 (IntAct/BioGRID) [PMID 25416956, 32296183]; BSCL2 (IntAct/BioGRID) [PMID 32296183].
HOXA1 interacts with BSDC1 (IntAct/BioGRID) [PMID 21653829]; BUD31 (IntAct/BioGRID) [PMID 32296183]; C11orf16 (BioGRID) [PMID 32296183]; CATSPER1 (IntAct/BioGRID) [PMID 32296183]; CCDC120 (IntAct/BioGRID) [PMID 32296183]; CCDC33 (BioGRID) [PMID 25416956]; CCN3 (IntAct/BioGRID) [PMID 21653829, 32296183]; CCN4 (IntAct/BioGRID) [PMID 32296183]; CCN5 (IntAct/BioGRID) [PMID 32296183]; CCNK (IntAct/BioGRID) [PMID 32296183]; CCT5 (IntAct) [PMID 32814053]; CD163 (IntAct/BioGRID) [PMID 21653829]; CD164 (IntAct/BioGRID) [PMID 32296183]; CDPF1 (IntAct/BioGRID) [PMID 32296183]; CERCAM (IntAct/BioGRID) [PMID 32296183]; CFAP68 (IntAct/BioGRID) [PMID 32296183]; CFP (IntAct/BioGRID) [PMID 32296183]; CHIC2 (IntAct/BioGRID/HPRD) [PMID 16189514, 32296183]; CHRD (IntAct/BioGRID) [PMID 21653829, 25416956]; CHRDL2 (IntAct/BioGRID) [PMID 32296183]; CIR1 (IntAct/BioGRID) [PMID 21653829]; CNFN (IntAct/BioGRID) [PMID 32296183]; CNNM3 (IntAct/BioGRID) [PMID 32296183]; COL8A1 (IntAct/BioGRID) [PMID 32296183]; CREB5 (IntAct/BioGRID) [PMID 32296183].
HOXA1 interacts with CRELD1 (IntAct/BioGRID) [PMID 21653829]; CRELD2 (IntAct/BioGRID) [PMID 21653829]; CUTA (IntAct/BioGRID) [PMID 32296183]; CXCL16 (BioGRID) [PMID 32296183]; CXorf58 (BioGRID) [PMID 33961781]; CYP21A2 (IntAct/BioGRID) [PMID 32296183]; CYSRT1 (IntAct/BioGRID) [PMID 32296183]; DBF4B (IntAct/BioGRID) [PMID 21653829]; DCTN1 (IntAct/BioGRID) [PMID 21653829]; DKK3 (IntAct/BioGRID) [PMID 21653829]; DMWD (IntAct) [PMID 32814053]; DOCK2 (IntAct/BioGRID) [PMID 32296183]; DOCK3 (IntAct/BioGRID) [PMID 32296183]; DOK3 (IntAct/BioGRID) [PMID 32296183]; DTX2 (IntAct/BioGRID) [PMID 32296183]; DUSP10 (IntAct/BioGRID) [PMID 32296183]; DUSP22 (IntAct/BioGRID) [PMID 21988832]; E2F1 (BIND) [PMID 11799067]; E2F4 (BIND) [PMID 11799067, 15525513, 15782160]; EEF1A1 (IntAct/BioGRID) [PMID 21653829]; EFEMP1 (IntAct/BioGRID) [PMID 21653829, 32296183]; EFEMP2 (IntAct/BioGRID/HPRD) [PMID 16189514, 21653829]; EGFL7 (IntAct/BioGRID) [PMID 21653829, 32296183]; ENKD1 (IntAct/BioGRID) [PMID 32296183]; EPDR1 (IntAct/BioGRID) [PMID 32296183].
HOXA1 interacts with ESM1 (IntAct/BioGRID) [PMID 32296183]; ESR2 (IntAct/BioGRID) [PMID 32296183]; EVA1B (IntAct/BioGRID) [PMID 32296183]; FAAP100 (IntAct/BioGRID) [PMID 32296183]; FAM219B (IntAct/BioGRID) [PMID 32296183]; FAM221A (IntAct/BioGRID) [PMID 21653829, 32296183]; FBLN1 (IntAct/BioGRID) [PMID 21653829, 32296183]; FBLN2 (IntAct/BioGRID) [PMID 21653829]; FBLN5 (IntAct/BioGRID) [PMID 21653829]; FBN1 (IntAct/BioGRID) [PMID 21653829]; FHL3 (IntAct/BioGRID) [PMID 32296183]; FHL5 (IntAct/BioGRID) [PMID 32296183]; FLI1 (BIND) [PMID 15735734]; FN1 (IntAct/BioGRID) [PMID 21653829]; FOXH1 (IntAct/BioGRID) [PMID 32296183]; FOXN1 (IntAct/BioGRID) [PMID 32296183]; FRS3 (IntAct/BioGRID) [PMID 32296183]; FST (IntAct/BioGRID) [PMID 32296183]; FUCA2 (IntAct/BioGRID) [PMID 32296183]; GAS8 (IntAct/BioGRID) [PMID 32296183]; GATA1 (IntAct/BioGRID) [PMID 25416956, 32296183]; GCM1 (BIND) [PMID 15864327]; GCM2 (IntAct/BioGRID) [PMID 32296183]; GDF15 (IntAct/BioGRID) [PMID 32296183]; GNE (IntAct/BioGRID) [PMID 32296183].
HOXA1 interacts with GP9 (IntAct/BioGRID) [PMID 21516116, 25416956, 31515488]; GPRASP3 (IntAct/BioGRID) [PMID 32296183]; GPS2 (IntAct/BioGRID) [PMID 32296183]; GRN (IntAct/BioGRID/HPRD) [PMID 16189514, 21653829, 25416956, 25910212, 31515488, 32296183 and 1 more]; GSTP1 (IntAct/BioGRID) [PMID 32296183]; GUCD1 (IntAct/BioGRID) [PMID 32296183]; HEXB (IntAct/BioGRID) [PMID 32296183]; HEXIM2 (IntAct/BioGRID) [PMID 32296183]; HEY2 (IntAct/BioGRID) [PMID 32296183]; HNF4A (BIND) [PMID 14988562]; HOXB1 (BioGRID) [PMID 33961781]; HOXB9 (IntAct/BioGRID) [PMID 32296183]; HR (IntAct/BioGRID) [PMID 32296183]; HSD3B7 (IntAct/BioGRID) [PMID 32296183]; ID3 (IntAct/BioGRID) [PMID 32296183]; IFNA7 (IntAct) [PMID 33179750]; IGFL1 (IntAct/BioGRID) [PMID 32296183]; IGFN1 (IntAct/BioGRID) [PMID 32296183]; INCA1 (IntAct/BioGRID) [PMID 32296183]; INO80B (IntAct/BioGRID) [PMID 32296183]; IRX6 (IntAct/BioGRID) [PMID 32296183]; ITGB4 (IntAct/BioGRID) [PMID 32296183]; JAG2 (IntAct/BioGRID) [PMID 21653829]; JUN (BIND) [PMID 15546613]; KCTD9 (IntAct/BioGRID) [PMID 32296183].
HOXA1 interacts with KDM1A (IntAct/BioGRID) [PMID 23455924]; KDM5B (BioGRID) [PMID 19336002]; KIF1B (IntAct) [PMID 32814053]; KMT2A (BIND) [PMID 15960974]; KPRP (IntAct/BioGRID) [PMID 32296183]; KRT31 (IntAct/BioGRID) [PMID 25416956, 31515488, 32296183]; KRT33B (IntAct/BioGRID) [PMID 32296183]; KRT34 (IntAct/BioGRID) [PMID 32296183]; KRT35 (IntAct/BioGRID) [PMID 32296183]; KRT37 (IntAct/BioGRID) [PMID 32296183]; KRT38 (IntAct/BioGRID) [PMID 25416956, 32296183]; KRT40 (IntAct/BioGRID) [PMID 25416956]; KRT81 (IntAct/BioGRID) [PMID 32296183]; KRT82 (IntAct/BioGRID) [PMID 32296183]; KRT83 (IntAct/BioGRID) [PMID 32296183]; KRTAP1-1 (IntAct/BioGRID) [PMID 32296183]; KRTAP1-3 (IntAct/BioGRID) [PMID 32296183]; KRTAP1-5 (IntAct/BioGRID) [PMID 32296183]; KRTAP10-1 (BioGRID) [PMID 25416956, 32296183]; KRTAP10-10 (IntAct/BioGRID) [PMID 32296183]; KRTAP10-11 (IntAct/BioGRID) [PMID 25416956, 32296183]; KRTAP10-3 (BioGRID) [PMID 25416956]; KRTAP10-4 (IntAct/BioGRID) [PMID 32296183]; KRTAP10-5 (IntAct/BioGRID) [PMID 25416956, 32296183]; KRTAP10-7 (IntAct/BioGRID) [PMID 32296183].
HOXA1 interacts with KRTAP10-8 (IntAct/BioGRID) [PMID 25416956, 32296183]; KRTAP10-9 (IntAct/BioGRID) [PMID 25416956, 32296183]; KRTAP11-1 (IntAct/BioGRID) [PMID 32296183]; KRTAP12-1 (IntAct/BioGRID) [PMID 25416956, 32296183]; KRTAP12-2 (IntAct/BioGRID) [PMID 25416956]; KRTAP12-3 (IntAct/BioGRID) [PMID 32296183]; KRTAP12-4 (IntAct/BioGRID) [PMID 25416956, 32296183]; KRTAP13-2 (IntAct/BioGRID) [PMID 32296183]; KRTAP13-3 (IntAct/BioGRID) [PMID 32296183]; KRTAP13-4 (IntAct/BioGRID) [PMID 32296183]; KRTAP15-1 (IntAct/BioGRID) [PMID 32296183]; KRTAP19-6 (IntAct/BioGRID) [PMID 32296183]; KRTAP19-7 (IntAct/BioGRID) [PMID 32296183]; KRTAP2-3 (BioGRID) [PMID 32296183]; KRTAP2-4 (IntAct/BioGRID) [PMID 32296183]; KRTAP23-1 (IntAct/BioGRID) [PMID 32296183]; KRTAP26-1 (IntAct/BioGRID) [PMID 25416956, 32296183]; KRTAP3-2 (IntAct/BioGRID) [PMID 25416956, 31515488]; KRTAP3-3 (IntAct/BioGRID) [PMID 32296183]; KRTAP4-1 (IntAct/BioGRID) [PMID 32296183]; KRTAP4-11 (IntAct/BioGRID) [PMID 21653829, 25416956, 32296183]; KRTAP4-12 (IntAct/BioGRID/HPRD) [PMID 16189514, 25416956, 32296183]; KRTAP4-2 (IntAct/BioGRID) [PMID 25416956, 32296183]; KRTAP4-4 (IntAct/BioGRID) [PMID 32296183]; KRTAP4-5 (IntAct/BioGRID) [PMID 32296183].
HOXA1 interacts with KRTAP4-7 (IntAct/BioGRID) [PMID 25416956]; KRTAP5-11 (IntAct/BioGRID) [PMID 32296183]; KRTAP5-2 (IntAct/BioGRID) [PMID 32296183]; KRTAP5-3 (IntAct/BioGRID) [PMID 32296183]; KRTAP5-4 (IntAct/BioGRID) [PMID 32296183]; KRTAP5-6 (IntAct/BioGRID) [PMID 25416956, 32296183]; KRTAP5-9 (IntAct/BioGRID) [PMID 25416956, 32296183]; KRTAP6-1 (IntAct/BioGRID) [PMID 32296183]; KRTAP6-2 (IntAct/BioGRID) [PMID 32296183]; KRTAP6-3 (BioGRID) [PMID 32296183]; KRTAP9-2 (IntAct/BioGRID) [PMID 25416956, 32296183]; KRTAP9-3 (IntAct/BioGRID) [PMID 32296183]; KRTAP9-4 (IntAct/BioGRID) [PMID 25416956]; KRTAP9-8 (IntAct/BioGRID) [PMID 32296183]; LAMA5 (IntAct/BioGRID) [PMID 21653829]; LAMB2 (IntAct/BioGRID) [PMID 21653829]; LASP1 (IntAct/BioGRID) [PMID 32296183]; LCE1A (IntAct/BioGRID) [PMID 32296183]; LCE1B (IntAct/BioGRID) [PMID 25416956, 29892012, 31515488, 32296183]; LCE1C (IntAct/BioGRID) [PMID 32296183]; LCE1D (IntAct/BioGRID) [PMID 32296183]; LCE1F (IntAct/BioGRID) [PMID 32296183]; LCE2A (IntAct/BioGRID) [PMID 32296183]; LCE2B (IntAct/BioGRID) [PMID 32296183]; LCE2C (IntAct/BioGRID) [PMID 32296183].
HOXA1 interacts with LCE2D (IntAct/BioGRID) [PMID 32296183]; LCE3C (IntAct/BioGRID) [PMID 32296183]; LCE3E (IntAct/BioGRID) [PMID 25416956]; LCE4A (IntAct/BioGRID) [PMID 25416956, 32296183]; LCE5A (IntAct/BioGRID) [PMID 32296183]; LGALS13 (IntAct/BioGRID) [PMID 25416956, 32296183]; LGALS4 (IntAct/BioGRID) [PMID 32296183]; LIMS2 (IntAct/BioGRID) [PMID 21653829]; LMX1B (IntAct/BioGRID) [PMID 32296183]; LNX1 (IntAct/BioGRID) [PMID 32296183]; LONRF1 (IntAct/BioGRID) [PMID 32296183]; LPXN (IntAct/BioGRID/HPRD) [PMID 16189514]; LTBP1 (IntAct/BioGRID) [PMID 21653829]; LTBP3 (IntAct/BioGRID) [PMID 21653829]; LTBP4 (IntAct/BioGRID) [PMID 21653829]; LUC7L2 (IntAct/BioGRID) [PMID 21653829]; MACO1 (IntAct/BioGRID) [PMID 32296183]; MAPKBP1 (IntAct/BioGRID) [PMID 32296183]; MAX (BIND) [PMID 12808131]; MDFI (IntAct/BioGRID/HPRD) [PMID 16189514, 21653829, 30886144, 32296183]; MEGF6 (IntAct/BioGRID) [PMID 21653829]; MEGF8 (IntAct/BioGRID) [PMID 21653829]; MFAP2 (IntAct/BioGRID) [PMID 32296183]; MGAT5B (BioGRID) [PMID 25416956, 32296183]; MKRN3 (IntAct/BioGRID) [PMID 32296183].
HOXA1 interacts with MLLT11 (IntAct/BioGRID) [PMID 21653829]; MYO15B (BioGRID) [PMID 32296183]; MYPOP (IntAct/BioGRID) [PMID 32296183]; N4BP2L2 (IntAct/BioGRID) [PMID 25416956]; NBPF19 (BioGRID) [PMID 32296183]; NCK2 (IntAct/BioGRID) [PMID 32296183]; NECTIN2 (IntAct/BioGRID) [PMID 32296183]; NEDD9 (IntAct/BioGRID) [PMID 32296183]; NEK6 (IntAct/BioGRID) [PMID 32296183]; NELL1 (IntAct/BioGRID) [PMID 21653829]; NELL2 (IntAct/BioGRID) [PMID 21653829, 32296183]; NFKBID (IntAct/BioGRID) [PMID 32296183]; NOTCH1 (IntAct/BioGRID) [PMID 21653829]; NOTCH2NLA (IntAct/BioGRID) [PMID 25416956, 32296183]; NOTCH2NLC (IntAct) [PMID 32296183]; NOTCH3 (IntAct/BioGRID) [PMID 21653829]; NR1D2 (IntAct/BioGRID) [PMID 32296183]; NTN4 (IntAct/BioGRID) [PMID 32296183]; NUCB1 (IntAct/BioGRID) [PMID 21653829]; NXF1 (IntAct/BioGRID) [PMID 32296183]; ODF1 (IntAct/BioGRID) [PMID 32296183]; OIT3 (IntAct/BioGRID) [PMID 32296183]; OPLAH (IntAct/BioGRID) [PMID 21653829]; P2RY6 (IntAct/BioGRID) [PMID 32296183]; PAX6 (IntAct/BioGRID) [PMID 32296183].
HOXA1 interacts with PBX2 (IntAct/BioGRID) [PMID 25416956]; PCSK5 (IntAct/BioGRID) [PMID 32296183]; PCYOX1 (IntAct/BioGRID) [PMID 32296183]; PCYT2 (IntAct/BioGRID) [PMID 21653829]; PHETA1 (IntAct/BioGRID) [PMID 32296183]; PIK3R1 (IntAct/BioGRID) [PMID 21988832]; PIN1 (IntAct/BioGRID) [PMID 32296183]; PITX1 (IntAct/BioGRID) [PMID 32296183]; PITX2 (IntAct/BioGRID) [PMID 32296183]; PKM (IntAct/BioGRID) [PMID 21653829]; PKNOX1 (BioGRID) [PMID 9582372]; PLEKHN1 (IntAct/BioGRID) [PMID 32296183]; PLLP (IntAct/BioGRID) [PMID 32296183]; PLSCR1 (IntAct/BioGRID/HPRD) [PMID 16189514]; PLSCR2 (IntAct/BioGRID) [PMID 32296183]; PLSCR3 (IntAct/BioGRID) [PMID 32296183]; PLSCR4 (IntAct/BioGRID) [PMID 32296183]; POLR2A (BIND) [PMID 15899964]; PRICKLE4 (BioGRID) [PMID 32296183]; PRMT6 (IntAct/BioGRID) [PMID 23455924]; PRNP (IntAct/BioGRID) [PMID 18482256]; PROP1 (IntAct/BioGRID) [PMID 32296183]; PSMB1 (IntAct/BioGRID) [PMID 32296183]; PTH1R (IntAct/BioGRID) [PMID 32296183]; PVR (IntAct/BioGRID) [PMID 32296183].
HOXA1 interacts with PYCR3 (IntAct/BioGRID) [PMID 21653829]; QARS1 (IntAct/BioGRID) [PMID 32296183]; R3HDM1 (IntAct/BioGRID) [PMID 21653829]; RALGDS (IntAct/BioGRID) [PMID 32296183]; RANBP3 (BioGRID) [PMID 32296183]; RBCK1 (BioGRID) [PMID 27382069]; RBL2 (BIND) [PMID 15525513]; RBP3 (IntAct/BioGRID) [PMID 32296183]; RBPMS (IntAct/BioGRID) [PMID 25416956]; RCHY1 (BioGRID) [PMID 26496426]; RGS17 (IntAct/BioGRID) [PMID 25416956, 32296183]; RGS19 (IntAct/BioGRID) [PMID 32296183]; RGS20 (IntAct/BioGRID) [PMID 25416956, 31515488]; RNF208 (IntAct/BioGRID) [PMID 32296183]; RNF4 (BioGRID) [PMID 29180619]; RSPO2 (IntAct/BioGRID) [PMID 32296183]; RTN4R (IntAct/BioGRID) [PMID 32296183]; SAXO4 (IntAct/BioGRID) [PMID 32296183]; SCT (IntAct/BioGRID) [PMID 32296183]; SDCBP (IntAct/BioGRID) [PMID 25416956, 32296183]; SIM2 (BIND) [PMID 11782478]; SIVA1 (IntAct/BioGRID) [PMID 32296183]; SLC15A3 (IntAct/BioGRID) [PMID 32296183]; SLC23A1 (IntAct/BioGRID) [PMID 32296183]; SLIT1 (IntAct/BioGRID) [PMID 21653829, 32296183].
HOXA1 interacts with SLIT2 (IntAct/BioGRID) [PMID 21653829]; SLPI (IntAct/BioGRID) [PMID 32296183]; SND1 (IntAct/BioGRID) [PMID 21653829]; SNRPB (IntAct/BioGRID) [PMID 32296183]; SNRPC (IntAct/BioGRID) [PMID 32296183]; SPATA12 (IntAct/BioGRID) [PMID 32296183]; SPATA18 (IntAct/BioGRID) [PMID 32296183]; SPRED1 (IntAct) [PMID 32814053]; SPRY1 (IntAct/BioGRID) [PMID 21516116, 25416956, 32296183]; SPRY2 (BioGRID) [PMID 32296183]; SPRY3 (IntAct/BioGRID) [PMID 32296183]; SPRY4 (IntAct/BioGRID) [PMID 32296183]; SSC4D (BioGRID) [PMID 32296183]; SSUH2 (IntAct/BioGRID) [PMID 32296183]; STX11 (IntAct/BioGRID) [PMID 32296183]; SUV39H1 (IntAct/BioGRID) [PMID 23455924]; SUZ12 (BIND) [PMID 15225548]; TAF1 (BIND) [PMID 15899964]; TBC1D10C (IntAct/BioGRID) [PMID 25416956, 32296183]; TBR1 (IntAct/BioGRID) [PMID 21653829]; TBX15 (IntAct/BioGRID) [PMID 32296183]; TCF19 (IntAct/BioGRID) [PMID 32296183]; TCF3 (HPRD) [PMID 9582372]; TEKT4 (IntAct/BioGRID) [PMID 32296183]; TEKT5 (IntAct/BioGRID) [PMID 32296183].
HOXA1 interacts with TGFB1 (IntAct/BioGRID) [PMID 32296183]; TGFB1I1 (IntAct/BioGRID) [PMID 21653829]; TGM7 (IntAct/BioGRID) [PMID 32296183]; THAP7 (IntAct/BioGRID) [PMID 32296183]; TLE1 (BioGRID) [PMID 26186194]; TLE5 (IntAct/BioGRID) [PMID 32296183]; TMEM276 (IntAct/BioGRID) [PMID 32296183]; TNS2 (IntAct/BioGRID) [PMID 32296183]; TRAF1 (IntAct/BioGRID) [PMID 25416956]; TRAF2 (IntAct/BioGRID) [PMID 27382069, 32296183]; TRAF4 (IntAct/BioGRID) [PMID 32296183]; TRAPPC6A (IntAct/BioGRID/HPRD) [PMID 16189514]; TRIM42 (IntAct/BioGRID) [PMID 25416956, 32296183]; TRIM55 (IntAct/BioGRID) [PMID 31391242]; TRIM63 (IntAct/BioGRID) [PMID 31391242]; TRIM8 (IntAct/BioGRID) [PMID 32296183]; TRIP6 (IntAct/BioGRID/HPRD) [PMID 16189514, 31515488]; TSPAN4 (IntAct/BioGRID) [PMID 32296183]; UBL5 (IntAct/BioGRID) [PMID 32296183]; UNKL (IntAct/BioGRID) [PMID 32296183]; VASN (IntAct/BioGRID) [PMID 32296183]; VWC2 (IntAct/BioGRID) [PMID 32296183]; VWC2L (IntAct/BioGRID) [PMID 32296183]; VWCE (IntAct/BioGRID) [PMID 21653829]; VWF (IntAct/BioGRID) [PMID 21653829].
HOXA1 interacts with WDR83 (IntAct/BioGRID) [PMID 32296183]; WWOX (IntAct/BioGRID) [PMID 32296183]; YIPF3 (IntAct/BioGRID) [PMID 32296183]; YPEL3 (BioGRID) [PMID 32296183]; ZBTB16 (IntAct/BioGRID) [PMID 32296183]; ZFTRAF1 (BioGRID) [PMID 32296183]; ZIM2 (IntAct/BioGRID) [PMID 32296183]; ZMAT1 (BioGRID) [PMID 32296183]; ZNF417 (IntAct/BioGRID) [PMID 32296183]; ZNF503 (BioGRID) [PMID 26186194]; ZNF587 (IntAct/BioGRID) [PMID 32296183]; ZNF688 (IntAct/BioGRID) [PMID 32296183]; ZNF703 (IntAct/BioGRID) [PMID 26186194, 28514442, 33961781]; ZNF774 (IntAct/BioGRID) [PMID 32296183]; ZNF785 (BioGRID) [PMID 32296183]; ZNF837 (IntAct/BioGRID) [PMID 32296183]; ZNF843 (IntAct/BioGRID) [PMID 32296183]; ZNRF3 (IntAct/BioGRID) [PMID 21653829].